CDC5L (cell division cycle 5 like)
Homo sapiens, ChEA3 tissue library, skin

Content: genes co-expressed with the factor in samples of this tissue

Co-expressed genes (300):
SCAND3, SNHG32, HEPACAM, SETP5, RBMX, RABGGTB, DNAJB5P1, C19orf48P, CCAR1, TMEM107, COX7C, NOP56, GNL3, BLTP3A, RP11-701H24.9, UBAP2, NOP58, RPL23A, ADCY9, NDUFS7, C12orf57, SLC4A1, RTL1, FCGR2A, ZNF75A,
AC008686.1, TMC5, SIAE, AC004386.4, RGS16, FSD2, RP11-38O23.4, SPPL2B, CH17-140K24.8, WBP1, GON4L, RPL21, HES7, VDAC1P8, MAGED4, RANBP1, RP5-837I24.1, BTN3A2, RAB12, DPEP1, ZNF688, IBA57, RP11-566F5.1, ALB, DBP,
CTD-2192J16.24, IL1RAPL1, CCNL1, GCM1, RP11-329N22.2, RP4-809F18.1, CDHR2, SNHG33, FGG, SUMO2P6, RHOT1P2, RP11-628J14.1, H4C5, RP5-928E24.4, UST, DDX39B, DNASE1, FEM1A, TRO, GBP1P1, ATP8A2, UBTFL11, AC079776.6, SYT12, ABCG8,
CYP4F27P, POM121L3P, C1QTNF8, NPM1P14, VN1R13P, ARK2C, ELK2BP, OR1R1, GUCA2A, RP11-261C10.8, LCT, RP11-126O22.4, RP11-126O22.10, RP11-126O22.11, RP11-126O22.6, RP11-126O22.9, ALPI, CKS1BP6, DPP9, MRPS21P1, CSKMT, ADAMTS18, CTD-2278I10.6, KRT8P20, RNF186,
GAGE13, REG1B, RP11-320N7.1, RP11-388G3.1, KRT8P7, CDHR5, CCL25, PRAMEF31P, RP11-486O13.3, RP11-368M16.5, APOA4, OR2R1P, RP11-164C12.1, SLC6A19, RARRES2P6, NTSR2, RP11-314A15.2, ZNF414, CFAP251, SERBP1P4, ACY3, ENPP7, HSD3BP4, RP11-112J1.1, GAGE12H,
RP11-738O11.13, CACYBPP3, NCALD, AC002429.5, CRISP1, RP11-74E24.2, MEP1A, IGKV1OR10-1, RP11-407N17.3, DAW1, RP11-154D6.2, CSF2RA, RHBDF1P1, SNX18P9, GPR35, CLRN3, PKDREJ, RP11-166N6.3, UGT2A3, CELF4, CYP2C19, APOB, RACK1, CTD-2319I12.10, ZGPAT,
MTATP8P2, Z83313.1, CELF5, RPL13P4, UGT2B17, CD300A, RP11-451G4.2, RPL7P9, RP11-354K4.1, PPBP, MAPK9, SLC25A48, SUGP1, ADRB1, HNRNPA1P43, RHD, MEP1B, SI, LMO3, AC091493.1, ZNF324B, RP11-358L22.2, CTB-23I7.2, RP11-494M8.1, TTL,
AQP10, CPNE6, YY1, GAPDHP2, RPL17, OR8B12, AL022578.1, BTBD7P1, AC069368.3, KCNJ2, RP11-290H9.2, CSPG4P3Y, PXT1, YTHDF2P1, DLX6, GDF9, SAMD13, CUBNP2, RP6-159A1.2, GRIA4, H4C16, PAH, POLR2MP1, APOOL, BCAP31P1,
RP11-146E13.5, RBP2, BNIP5, RP11-433A19.2, MTHFD2P1, SLC18A1, DPYS, SHF, DPP6, C4orf51, AC010646.3, CAMK2B, UBAP2L, BRAT1, LYPD4, TBR1, H2BC8, CDKL1, TIGD4, ZNF263, CSPG4P4Y, FABP1, LILRA5, SMIM24, FAM110D,
ORM1, FAM81A, RP11-141P6.1, GUCA2B, CD3G, ZC2HC1B, CTD-2062F14.2, RP11-1094M14.7, MYO3B, CTC1, RP11-747H12.3, UTS2, GPA33, RP11-365H23.1, CTD-2528L19.4, NIFKP4, RP4-775C13.1, ALG14, ZNF402P, ZNF66, CYP2A13, NEK8, CBX3P1, H4C8, FAR1P1,
KRTAP15-1, RP11-431K24.2, AC003006.7, SEPHS1P4, PCDHB8, ETF1P3, USF1, ARHGAP44, RP1-34B20.21, EFR3B, IL6STP1, AC018892.9, ZMYM2, SYCP3, TRIM80P, MIR9-1HG, SUZ12P1, TNFSF13B, AC098824.6, TCEAL6, MMACHC, PCDHGB6, ANKRD33, AFMID, H2BP1,
ADCY1, RP11-540D14.8, ABC7-42418200C9.1, FAUP1, ADGRF3, SERAC1, RP11-717K11.2, CRB1, RP11-535M15.2, H2BC15, C9orf78, AC108059.4, PAICSP4, RP11-700P18.1, FOXB1, SCUBE2, PACSIN1, C19orf44, KRT8P31, PTPRR, RP5-875O13.6, CDC42SE1, PPIL6, NDUFV3, YBX3P1
